pericardium development
Homo sapiens, miEAA, miRPathDB GO Biological process mature

microRNAs (10):
hsa-miR-199a-5p hsa-miR-296-5p hsa-miR-1266-3p hsa-miR-200a-3p hsa-miR-5003-5p hsa-miR-323a-3p hsa-miR-200b-3p hsa-miR-624-3p hsa-miR-146a-5p hsa-miR-212-3p
